Gene list: MG(18:1(11Z)/0:0/0:0)
Species: Homo sapiens
Database: Harmonizome dataset HMDB Metabolites of Enzymes
Link: http://www.hmdb.ca/metabolites/HMDB11566
Set type: metabolite
Association: protein-metabolite associations by manual literature curation
Measurement: association by literature curation

Genes (8):
ACP6, AGK, ENPP6, LIPE, MGLL, MOGAT1, MOGAT2, MOGAT3
